# purine nucleoside transmembrane transport (GO:0015860)

Organism: Homo sapiens
Source: miEAA, GO Annotations indirect mature

microRNAs (120):
hsa-miR-1-3p, hsa-miR-106a-3p, hsa-miR-1185-1-3p, hsa-miR-1185-2-3p, hsa-miR-122-3p, hsa-miR-124-3p, hsa-miR-1249-5p, hsa-miR-1251-3p, hsa-miR-127-3p, hsa-miR-1277-5p, hsa-miR-1281, hsa-miR-1321, hsa-miR-1324, hsa-miR-149-3p, hsa-miR-15a-5p, hsa-miR-15b-5p, hsa-miR-16-5p, hsa-miR-1827, hsa-miR-185-5p, hsa-miR-186-5p, hsa-miR-1910-3p, hsa-miR-1910-5p, hsa-miR-195-5p, hsa-miR-196a-3p, hsa-miR-1976,
hsa-miR-202-5p, hsa-miR-208a-5p, hsa-miR-208b-5p, hsa-miR-215-3p, hsa-miR-2467-3p, hsa-miR-2682-5p, hsa-miR-29a-3p, hsa-miR-29b-3p, hsa-miR-29c-3p, hsa-miR-3065-3p, hsa-miR-3121-5p, hsa-miR-3150b-3p, hsa-miR-3166, hsa-miR-328-5p, hsa-miR-34b-5p, hsa-miR-3612, hsa-miR-3671, hsa-miR-3688-3p, hsa-miR-3688-5p, hsa-miR-3714, hsa-miR-424-5p, hsa-miR-4270, hsa-miR-4279, hsa-miR-4281, hsa-miR-4306,
hsa-miR-4441, hsa-miR-4449, hsa-miR-4450, hsa-miR-4481, hsa-miR-4485-5p, hsa-miR-449c-5p, hsa-miR-450b-5p, hsa-miR-4510, hsa-miR-4514, hsa-miR-4524b-3p, hsa-miR-4644, hsa-miR-4667-3p, hsa-miR-4688, hsa-miR-4692, hsa-miR-4693-3p, hsa-miR-4695-5p, hsa-miR-4705, hsa-miR-4719, hsa-miR-4722-3p, hsa-miR-4722-5p, hsa-miR-4728-5p, hsa-miR-4739, hsa-miR-4743-3p, hsa-miR-4745-5p, hsa-miR-4756-5p,
hsa-miR-4773, hsa-miR-4784, hsa-miR-486-3p, hsa-miR-497-5p, hsa-miR-503-3p, hsa-miR-545-3p, hsa-miR-548ac, hsa-miR-548an, hsa-miR-548as-3p, hsa-miR-548bb-3p, hsa-miR-548d-3p, hsa-miR-548h-3p, hsa-miR-548z, hsa-miR-6077, hsa-miR-6127, hsa-miR-6129, hsa-miR-6130, hsa-miR-6133, hsa-miR-650, hsa-miR-6511a-5p, hsa-miR-6721-5p, hsa-miR-6727-3p, hsa-miR-6743-5p, hsa-miR-6747-3p, hsa-miR-6754-5p,
hsa-miR-6758-5p, hsa-miR-676-3p, hsa-miR-6773-3p, hsa-miR-6778-3p, hsa-miR-6782-3p, hsa-miR-6785-5p, hsa-miR-6797-5p, hsa-miR-6808-5p, hsa-miR-6838-5p, hsa-miR-6856-5p, hsa-miR-6857-5p, hsa-miR-6883-5p, hsa-miR-6888-3p, hsa-miR-6893-5p, hsa-miR-7-5p, hsa-miR-7106-5p, hsa-miR-765, hsa-miR-7845-5p, hsa-miR-93-5p, hsa-miR-940
